membrane insertase activity
Arabidopsis thaliana, Gene Ontology annotations

Binds transmembrane domain-containing proteins and mediates their integration into a membrane.

Identifier: GO:0032977
Parent terms: is a protein carrier activity
Aspect: molecular function
Evidence codes: IBA biological aspect of ancestor; IEA electronic annotation

Genes annotated directly (2):
- AT2G46455 (OxaA/YidC-like membrane insertion protein): enables, IBA
- AT3G49155 (F-box/LRR protein): enables, IEA

Genes annotated directly: enables, IEA; IBA (6):
AT3G44370, OXA1, OXA1L, AT1G65080, ALB4, ALB3

Genes annotated directly: contributes to, IBA (6):
AT3G04830, AT4G12590, AT5G03345, AT5G11560, AT5G28220, emb2731
